fibromyalgia
Saccharomyces cerevisiae S288C, Alliance of Genome Resources disease annotations

A syndrome that is is characterized by chronic widespread musculoskeletal pain, fatigue, sleep disturbances, cognitive dysfunction and depression.

Identifier: DOID:631
Synonyms: Diffuse Myofascial Pain Syndrome; fibromyalgia-fibromyositis syndrome; Fibromyalgias; Fibrositis; Muscular Rheumatism; Primary Fibromyalgia
Parent terms: is a muscular disease; is a rheumatic disease; is a syndrome; is a myositis
Evidence codes: IEA electronic annotation

Associated genes (2):
- CTA1 (catalase A): marker via orthology, IEA based on CAT (Hsa)
- CTT1 (catalase T): marker via orthology, IEA based on CAT (Hsa)
